Organism: Mus musculus
Source: Alliance of Genome Resources disease annotations
Evidence codes: IEA electronic annotation

Associated genes (220):
- Acvrl1: marker via orthology, IEA based on Acvrl1 (Rno)
- Adamts1: marker via orthology, IEA based on Adamts1 (Rno)
- Adamts4: marker via orthology, IEA based on Adamts4 (Rno)
- Adarb1 (adenosine deaminase, RNA-specific, B1): implicated via orthology, IEA based on Adarb1 (Rno)
- Ager: marker via orthology, IEA based on Ager (Rno)
- Agt: marker via orthology, IEA based on Agt (Rno)
- Ahr: implicated via orthology, IEA based on Ahr (Rno)
- Aifm1: marker via orthology, IEA based on Aifm1 (Rno)
- Ank1: marker via orthology, IEA based on Ank1 (Rno)
- Ank2: marker via orthology, IEA based on Ank2 (Rno)
- Apoe: marker via orthology, IEA based on Apoe (Rno)
- Aqp4: marker via orthology, IEA based on Aqp4 (Rno)
- Atf2: implicated via orthology, IEA based on Atf2 (Rno)
- Atp5f1b (ATP synthase F1 subunit beta): marker via orthology, IEA based on Atp5f1b (Rno)
- Axin2: marker via orthology, IEA based on Axin2 (Rno)
- Bace1: marker via orthology, IEA based on Bace1 (Rno)
- Bax: marker via orthology, IEA based on Bax (Rno)
- Bbc3: marker via orthology, IEA based on Bbc3 (Rno)
- Bcl2: marker via orthology, IEA based on Bcl2 (Rno)
- Bcl2l2: implicated via orthology, IEA based on BCL2L2 (Hsa) | marker via orthology, IEA based on Bcl2l2 (Rno)
- Bdnf: implicated via orthology, IEA based on Bdnf (Rno)
- Bex3: marker via orthology, IEA based on Bex3 (Rno)
- Bnip3: marker via orthology, IEA based on Bnip3 (Rno)
- C3: marker via orthology, IEA based on C3 (Rno)
- Cab39: marker via orthology, IEA based on Cab39 (Rno)
- Camk2a: marker via orthology, IEA based on Camk2a (Rno)
- Casp3: implicated via orthology, IEA based on Casp3 (Rno)
- Casp7: marker via orthology, IEA based on Casp7 (Rno)
- Casp8: marker via orthology, IEA based on Casp8 (Rno)
- Casp9: marker via orthology, IEA based on Casp9 (Rno)
- Cav1 (caveolin 1, caveolae protein): marker via orthology, IEA based on Cav1 (Rno)
- Cbl: implicated via orthology, IEA based on Cbl (Rno)
- Ccl2: marker via orthology, IEA based on Ccl2 (Rno)
- Ccl20: implicated via orthology, IEA based on Ccl20 (Rno)
- Ccnh: marker via orthology, IEA based on Ccnh (Rno)
- Ccr6: marker via orthology, IEA based on Ccr6 (Rno)
- Cdk5: marker via orthology, IEA based on Cdk5 (Rno)
- Cebpa: marker via orthology, IEA based on Cebpa (Rno)
- Chka (choline kinase alpha): marker via orthology, IEA based on Chka (Rno)
- Cldn5: marker via orthology, IEA based on Cldn5 (Rno)
- Creb1: implicated via orthology, IEA based on Creb1 (Rno)
- Crem: marker via orthology, IEA based on Crem (Rno)
- Csf3: implicated via orthology, IEA based on CSF3 (Hsa)
- Cxcl12: marker via orthology, IEA based on Cxcl12 (Rno)
- Daxx (Fas death domain-associated protein): implicated via orthology, IEA based on Daxx (Rno)
- Dbn1: marker via orthology, IEA based on Dbn1 (Rno)
- Dffb: marker via orthology, IEA based on Dffb (Rno)
- Dll4: marker via orthology, IEA based on Dll4 (Rno)
- Dusp1: marker via orthology, IEA based on Dusp1 (Rno)
- Dusp16: marker via orthology, IEA based on Dusp16 (Rno)
- Eed (embryonic ectoderm development): implicated via orthology, IEA based on Eed (Rno)
- Eif2s1: marker via orthology, IEA based on Eif2s1 (Rno)
- Elane: implicated via orthology, IEA based on Elane (Rno)
- Elk1: marker via orthology, IEA based on Elk1 (Rno)
- Entpd1: marker via orthology, IEA based on Entpd1 (Rno)
- Ep300: marker via orthology, IEA based on Ep300 (Rno)
- Epo: implicated via orthology, IEA based on EPO (Hsa) | marker via orthology, IEA based on Epo (Rno)
- Ercc1: marker via orthology, IEA based on ERCC1 (Hsa)
- Ercc6: marker via orthology, IEA based on Ercc6 (Rno)
- Esr1: implicated via orthology, IEA based on Esr1 (Rno)
- Esr2: implicated via orthology, IEA based on Esr2 (Rno)
- F11r: marker via orthology, IEA based on F11r (Rno)
- F12: implicated via orthology, IEA based on F12 (Hsa)
- Fadd: marker via orthology, IEA based on Fadd (Rno)
- Fas: implicated via orthology, IEA based on Fas (Rno)
- Fgfr1: marker via orthology, IEA based on Fgfr1 (Rno)
- Fgfr2: marker via orthology, IEA based on Fgfr2 (Rno)
- Fmr1: marker via orthology, IEA based on Fmr1 (Rno)
- Fto (FTO alpha-ketoglutarate dependent dioxygenase): marker via orthology, IEA based on Fto (Rno)
- G6pd2: implicated via orthology, IEA based on G6pd (Rno)
- G6pdx: implicated via orthology, IEA based on G6pd (Rno)
- Gad1: marker via orthology, IEA based on Gad1 (Rno)
- Gad2: marker via orthology, IEA based on Gad2 (Rno)
- Gch1: implicated via orthology, IEA based on Gch1 (Rno)
- Ghsr: marker via orthology, IEA based on Ghsr (Rno)
- Gja1: marker via orthology, IEA based on Gja1 (Rno)
- Gjb6: marker via orthology, IEA based on Gjb6 (Rno)
- Glrx: marker via orthology, IEA based on Glrx (Rno)
- Glul: marker via orthology, IEA based on Glul (Rno)
- Got1: implicated via orthology, IEA based on GOT1 (Hsa), Got1 (Rno)
- Gpx3: marker via orthology, IEA based on GPX3 (Hsa)
- Grin2a: implicated via orthology, IEA based on Grin2a (Rno)
- Grin2b: marker via orthology, IEA based on Grin2b (Rno) | implicated via orthology, IEA based on Grin2b (Rno)
- Gsr: implicated via orthology, IEA based on Gsr (Rno)
- H2ax: implicated via orthology, IEA based on H2ax (Rno)
- Havcr2 (hepatitis A virus cellular receptor 2): marker via orthology, IEA based on Havcr2 (Rno)
- Hdac5: marker via orthology, IEA based on Hdac5 (Rno)
- Hif1a: marker via orthology, IEA based on Hif1a (Rno)
- Hnrnpa2b1 (heterogeneous nuclear ribonucleoprotein A2/B1): marker via orthology, IEA based on Hnrnpa2b1 (Rno)
- Hnrnpab: implicated via orthology, IEA based on Hnrnpab (Rno)
- Hrh2: marker via orthology, IEA based on Hrh2 (Rno)
- Hsf1: marker via orthology, IEA based on Hsf1 (Rno)
- Hspa5: marker via orthology, IEA based on Hspa5 (Rno)
- Hspa8: marker via orthology, IEA based on Hspa8 (Rno)
- Hspb1: marker via orthology, IEA based on Hspb1 (Rno)
- Htra2: implicated via orthology, IEA based on Htra2 (Rno)
- Htt: marker via orthology, IEA based on Htt (Rno)
- Icam1: marker via orthology, IEA based on Icam1 (Rno)
- Ifnb1: implicated via orthology, IEA based on Ifnb1 (Rno)
- Igf1: marker via orthology, IEA based on Igf1 (Rno)
- Ikbkb: marker via orthology, IEA based on Ikbkb (Rno)
- Il10: implicated via orthology, IEA based on Il10 (Rno)
- Il1b: implicated via orthology, IEA based on Il1b (Rno)
- Il1rn: implicated via orthology, IEA based on IL1RN (Hsa), Il1rn (Rno)
- Ireb2: marker via orthology, IEA based on Ireb2 (Rno)
- Itgb3: marker via orthology, IEA based on Itgb3 (Rno)
- Itpr1 (inositol 1,4,5-trisphosphate receptor 1): marker via orthology, IEA based on Itpr1 (Rno)
- Jak1: marker via orthology, IEA based on Jak1 (Rno)
- Jak2: implicated via orthology, IEA based on Jak2 (Rno)
- Jund: marker via orthology, IEA based on Jund (Rno)
- Kcnj10: marker via orthology, IEA based on Kcnj10 (Rno)
- Kcnk2: marker via orthology, IEA based on Kcnk2 (Rno)
- Kdm1a: marker via orthology, IEA based on Kdm1a (Rno)
- Kmt2a: implicated via orthology, IEA based on Kmt2a (Rno)
- Lcn2: marker via orthology, IEA based on Lcn2 (Rno)
- Lmna (lamin A): implicated via orthology, IEA based on Lmna (Rno)
- Lpar1: implicated via orthology, IEA based on Lpar1 (Rno)
- Ltbp1: marker via orthology, IEA based on Ltbp1 (Rno)
- Ltc4s: implicated via orthology, IEA based on LTC4S (Hsa)
- Madd: marker via orthology, IEA based on Madd (Rno)
- Map2k4: implicated via orthology, IEA based on Map2k4 (Rno)
- Map3k5: marker via orthology, IEA based on Map3k5 (Rno)
- Map4k1: implicated via orthology, IEA based on Map4k1 (Rno)
- Mbd1: marker via orthology, IEA based on Mbd1 (Rno)
- Mbd2: marker via orthology, IEA based on Mbd2 (Rno)
- Mbd3: marker via orthology, IEA based on Mbd3 (Rno)
- Mbp: marker via orthology, IEA based on Mbp (Rno)
- Mcfd2: marker via orthology, IEA based on Mcfd2 (Rno)
- Mdm2: implicated via orthology, IEA based on Mdm2 (Rno)
- Mecp2: marker via orthology, IEA based on Mecp2 (Rno)
- Mff: implicated via orthology, IEA based on Mff (Rno)
- Mfn2: marker via orthology, IEA based on Mfn2 (Rno)
- Mmp2: implicated via orthology, IEA based on Mmp2 (Rno)
- Mmp9: implicated via orthology, IEA based on Mmp9 (Rno)
- Mrtfa: marker via orthology, IEA based on Mrtfa (Rno)
- Mt1: marker via orthology, IEA based on Mt1a (Rno)
- Mt2: marker via orthology, IEA based on Mt2 (Rno)
- Mt3: marker via orthology, IEA based on Mt3 (Rno)
- Mtor: marker via orthology, IEA based on Mtor (Rno)
- Myb: marker via orthology, IEA based on Myb (Rno)
- Nampt: implicated via orthology, IEA based on NAMPT (Hsa), Nampt (Rno)
- Nefh: marker via orthology, IEA based on Nefh (Rno)
- Nefl: marker via orthology, IEA based on Nefl (Rno)
- Nefm: marker via orthology, IEA based on Nefm (Rno)
- Nf1: marker via orthology, IEA based on Nf1 (Rno)
- Nfkb1 (nuclear factor of kappa light polypeptide gene enhancer in B cells 1, p105): marker via orthology, IEA based on Nfkb1 (Rno)
- Ngb: marker via orthology, IEA based on Ngb (Rno)
- Ngfr: marker via orthology, IEA based on Ngfr (Rno)
- Nos1: implicated via orthology, IEA based on Nos1 (Rno)
- Nos3: marker via orthology, IEA based on Nos3 (Rno)
- Notch1: marker via orthology, IEA based on Notch1 (Rno)
- Nox1: implicated via orthology, IEA based on Nox1 (Rno)
- Nqo1: marker via orthology, IEA based on Nqo1 (Rno)
- Nrg1: implicated via orthology, IEA based on NRG1 (Hsa)
- Nrp1: marker via orthology, IEA based on Nrp1 (Rno)
- Nrxn1: marker via orthology, IEA based on Nrxn1 (Rno)
- Ntrk2: marker via orthology, IEA based on Ntrk2 (Rno)
- Ocln (occludin): marker via orthology, IEA based on Ocln (Rno)
- Ogg1: marker via orthology, IEA based on Ogg1 (Rno)
- Opa1: implicated via orthology, IEA based on Opa1 (Rno)
- Optn: marker via orthology, IEA based on Optn (Rno)
- Parp1: implicated via orthology, IEA based on Parp1 (Rno)
- Pawr: marker via orthology, IEA based on Pawr (Rno)
- Pax6: marker via orthology, IEA based on Pax6 (Rno)
- Pcna: marker via orthology, IEA based on Pcna (Rno)
- Pde4d: marker via orthology, IEA based on Pde4d (Rno)
- Pdyn: marker via orthology, IEA based on Pdyn (Rno)
- Plat: marker via orthology, IEA based on Plat (Rno)
- Plau: implicated via orthology, IEA based on Plau (Rno)
- Plxnd1: implicated via orthology, IEA based on Plxnd1 (Rno)
- Pparg: implicated via orthology, IEA based on Pparg (Rno)
- Ppp1r15a: marker via orthology, IEA based on Ppp1r15a (Rno)
- Ppp1r9a: implicated via orthology, IEA based on Ppp1r9a (Rno)
- Ppp2r5e: marker via orthology, IEA based on Ppp2r5e (Rno)
- Ptafr: marker via orthology, IEA based on Ptafr (Rno)
- Pten: marker via orthology, IEA based on Pten (Rno)
- Ptger2: marker via orthology, IEA based on Ptger2 (Rno)
- Ptger4: marker via orthology, IEA based on Ptger4 (Rno)
- Ptgis: implicated via orthology, IEA based on Ptgis (Rno)
- Ptn: marker via orthology, IEA based on Ptn (Rno)
- Ptpn13: marker via orthology, IEA based on Ptpn13 (Rno)
- Ptpn5: marker via orthology, IEA based on Ptpn5 (Rno)
- Rack1: implicated via orthology, IEA based on Rack1 (Rno)
- Robo1: marker via orthology, IEA based on Robo1 (Rno)
- Robo2: marker via orthology, IEA based on Robo2 (Rno)
- Robo4: marker via orthology, IEA based on Robo4 (Rno)
- Rps6: implicated via orthology, IEA based on Rps6 (Rno)
- Sema3e: marker via orthology, IEA based on Sema3e (Rno)
- Serpine1 (serine (or cysteine) peptidase inhibitor, clade E, member 1): implicated via orthology, IEA based on Serpine1 (Rno)
- Serpinf1: implicated via orthology, IEA based on SERPINF1 (Hsa)
- Sgk1: marker via orthology, IEA based on Sgk1 (Rno)
- Shh: marker via orthology, IEA based on Shh (Rno)
- Sin3a (SIN3 transcription regulator family member A): implicated via orthology, IEA based on Sin3a (Rno)
- Sirt6 (sirtuin 6): marker via orthology, IEA based on Sirt6 (Rno)
- Slc12a2: marker via orthology, IEA based on Slc12a2 (Rno)
- Slc17a6: marker via orthology, IEA based on Slc17a6 (Rno)
- Slc17a7: marker via orthology, IEA based on Slc17a7 (Rno)
- Slc17a8: marker via orthology, IEA based on Slc17a8 (Rno)
- Slit2: marker via orthology, IEA based on Slit2 (Rno)
- Smpd3: implicated via orthology, IEA based on Smpd3 (Rno)
- Socs1: marker via orthology, IEA based on Socs1 (Rno)
- Sod1: implicated via orthology, IEA based on SOD1 (Hsa)
- Sod2: marker via orthology, IEA based on Sod2 (Rno)
- Sox2: marker via orthology, IEA based on Sox2 (Rno)
- Stat3 (signal transducer and activator of transcription 3): implicated via orthology, IEA based on Stat3 (Rno)
- Tert: implicated via orthology, IEA based on Tert (Rno)
- Tfpi: implicated via orthology, IEA based on TFPI (Hsa)
- Tia1: marker via orthology, IEA based on Tia1 (Rno)
- Tial1: marker via orthology, IEA based on Tial1 (Rno)
- Tlr2: marker via orthology, IEA based on Tlr2 (Rno)
- Tnf: implicated via orthology, IEA based on Tnf (Rno)
- Tnfrsf1a: marker via orthology, IEA based on Tnfrsf1a (Rno)
- Trpc6: implicated via orthology, IEA based on Trpc6 (Rno)
- Trpm2: marker via orthology, IEA based on Trpm2 (Rno)
- Ucp2: implicated via orthology, IEA based on Ucp2 (Rno)
- Vwf: implicated via orthology, IEA based on Vwf (Rno)
- Wnk1: marker via orthology, IEA based on Wnk1 (Rno)
- Wnk2: marker via orthology, IEA based on Wnk2 (Rno)
- Wnk4: marker via orthology, IEA based on Wnk4 (Rno)
- Xrcc1 (X-ray repair complementing 1): marker via orthology, IEA based on Xrcc1 (Rno)

Disease: transient cerebral ischemia
A brain ischemia that is characterized by ischemia of brief duration and without resultant tissue death.
Identifier: DOID:224
Synonyms: anterior circulation transient ischemic attack; Brain Stem Ischemia, Transient; Brain Stem Transient Ischemic Attack; Brainstem Transient Ischemic Attack; Brain TIA; Carotid Circulation Transient Ischemic Attack
Parent terms: is a brain ischemia; is a Reperfusion Injury
